# ABC-type bile acid transporter activity

Organism: Rattus norvegicus
Source: Gene Ontology annotations
Aspect: molecular function
Evidence codes: EXP inferred from experiment; IBA biological aspect of ancestor; IDA direct assay; IEA electronic annotation; IMP mutant phenotype; ISO sequence orthology; ISS sequence or structural similarity

Enables the transfer of a solute or solutes from one side of a membrane to the other according to the reaction: cholate(in) + ATP + H2O = cholate(out) + ADP + phosphate + H+.

Genes annotated directly (3):
- Abcb11 (ATP binding cassette subfamily B member 11): enables, IMP PMID:15901796; EXP PMID:16332456; IDA PMID:18985798; EXP PMID:9545351; 4 more
- Abcc3 (ATP binding cassette subfamily C member 3): enables, IDA PMID:10644759
- Abcc4 (ATP binding cassette subfamily C member 4): enables, ISS; ISO

Identifier: GO:0015432
Parent terms: is a bile acid transmembrane transporter activity; is a ATPase-coupled carboxylic acid transmembrane transporter activity; is a ATPase-coupled lipid transmembrane transporter activity; is a ABC-type transporter activity
